GO term: L-leucine biosynthetic process
Species: Candida tropicalis MYA-3404
Database: Gene Ontology annotations
Description: The chemical reactions and pathways resulting in the formation of L-leucine, 2-amino-4-methylpentanoic acid.
Identifier: GO:0009098
Synonyms: L-leucine anabolism; L-leucine biosynthesis; L-leucine formation; L-leucine synthesis
Parent terms: is a L-leucine metabolic process; is a pyruvate family amino acid biosynthetic process; is a branched-chain amino acid biosynthetic process
Aspect: biological process
Evidence codes: IEA electronic annotation

Genes annotated directly: acts upstream of or within, IEA (4):
LEU4 LEU1 LEU2 LEU42
